Organism: Caenorhabditis elegans
Source: WormEnrichr library Coexpression Predicted GO Molecular Function 2018
Set type: genes predicted for the term from their co-expression with genes already linked to it

Genes (178):
ubq-2, cri-3, rps-3, dis-3, png-1, kat-1, eif-2alpha, ivd-1, umps-1, gst-36, pdxk-1, qars-1, phy-3, spg-7, rpt-6, H20J04.9, Y48B6A.13, tufm-1, abhd-3.2, prde-1, rpoa-2, T22D1.3, mcat-1, ugt-48, daf-9,
gex-4, cra-1, M04B2.4, pas-7, pas-4, ears-1, ife-1, T10F2.2, asg-2, disl-2, srf-3, ugt-21, ola-1, mrps-7, arx-5, rpl-35, haf-9, pfn-3, dnpp-1, iars-1, T27E9.2, ubh-4, sti-1, gsy-1, rps-9,
slc-36.2, haf-6, Y37E11AM.3, cpr-5, comt-5, rpc-25, hsd-3, C45E5.1, eif-3.D, tomm-20, coq-8, lars-2, wah-1, dpm-1, fdps-1, mpc-2, coq-3, pars-1, trx-4, cox-10, nuo-5, mrpl-39, Y53C12B.1, cps-6, hmt-1,
fars-1, pph-5, alh-6, dlc-3, fkb-8, hpo-29, F37F2.2, nsun-5, znf-593, bca-2, algn-7, nas-37, cyn-3, abce-1, rbm-28, gtf-2H4, tin-10, mppb-1, rpoa-1, Y54E10A.11, sucl-2, F55F8.3, aat-4, set-27, map-2,
hrg-4, T02H6.11, Y53G8AR.8, rps-5, amt-4, mrpl-16, acox-1.2, eif-3.C, aars-1, AC3.5, R151.10, eif-3.H, erfa-1, fbf-2, let-716, tin-13, spl-1, timm-23, rpl-30, Y71G12B.17, fars-3, parn-1, cept-1, ech-7, dpyd-1,
cyn-1, mrpl-11, rpl-13A, twk-42, daf-31, wars-1, ife-5, mppa-1, iars-2, rbd-1, rab-35, rpl-23, haao-1, atad-3, vars-1, mpc-1, rha-2, pnc-1, alkb-1, natb-1, dhod-1, ugt-65, tufm-2, eif-3.G, K04C2.2,
ndus-8, K12H4.3, sdhd-1, ctsa-4.1, sod-2, acl-11, eelo-2, gfm-1, gcst-1, ech-5, gmps-1, rpl-13, rack-1, nduf-9, rps-14, mtss-1, sars-2, R07E4.3, oatr-1, mac-1, tba-4, F09E5.3, set-29, haf-4, nol-6,
toe-1, mct-3, psme-3

Gene list: methyltransferase activity (GO:0008168)
